Set: Cyclic neutropenia
Species: Homo sapiens
Database: Enrichr library Rare Diseases GeneRIF Gene Lists
Set type: genes associated with a disease
Resource: https://www.ncbi.nlm.nih.gov/gene/about-generif

Genes (9):
- SLC37A4 (solute carrier family 37 member 4)
- LDB3 (LIM domain binding 3)
- TGFB1 (transforming growth factor beta 1)
- GFI1 (growth factor independent 1 transcriptional repressor)
- ELANE (elastase, neutrophil expressed)
- G6PC3 (glucose-6-phosphatase catalytic subunit 3)
- N4BP2L2 (NEDD4 binding protein 2 like 2)
- TAFAZZIN (tafazzin, phospholipid-lysophospholipid transacylase)
- CSF3R (colony stimulating factor 3 receptor)
